Organism: Rattus norvegicus
Source: miEAA, GO Annotations indirect mature

microRNAs (2):
rno-miR-133a-3p, rno-miR-29a-3p

microRNA set: activation of cysteine-type endopeptidase activity (GO:0097202)
